Organism: Mus musculus
Source: miEAA, miRTarBase mature

microRNAs (1):
- mmu-miR-5110

microRNA set: Pcid2
